# positive regulation of epithelial cell proliferation involved in wound healing

Organism: Macaca mulatta
Source: Gene Ontology annotations
Aspect: biological process
Evidence codes: IBA biological aspect of ancestor; IEA electronic annotation

Any process that activates or increases the rate or extent of epithelial cell proliferation, contributing to the restoration of integrity to a damaged tissue following an injury.

Genes annotated directly (1):
- ODAM (odontogenic, ameloblast associated): involved in, IBA; IEA

Genes annotated directly: involved in, IEA (5):
CLDN1, FZD7, LACRT, MMP12, WNT7A

Identifier: GO:0060054
Parent terms: is a positive regulation of epithelial cell proliferation; part of wound healing
